# abnormal retinal neuronal layer morphology

Organism: Mus musculus (genes given as human orthologs)
Source: Harmonizome dataset MPO Gene-Phenotype Associations
Set type: phenotype
Association: gene-phenotype associations from phenotyping studies of knockout mice
Measurement: association by various assays depending on phenotype

any structural anomaly of any of the neuronal layers that make up the retina, including the ganglion cell, inner plexiform, inner nuclear, outer plexiform, outer nuclear layers, the inner and outer segments (Mammalian Phenotype Ontology, MP_0006069)

Genes (233):
ABCA4, ADRB2, AGTPBP1, AHI1, AIFM1, AIPL1, ALCAM, ALMS1, APAF1, APOE, ARHGAP25, ARL3, ARL6, ASIC3, ASPA, ATOH7, ATP1B2, ATP8A2, ATXN7, BARHL2, BBS1, BBS12, BBS2, BBS4, BCAR3,
BCL2, BHLHE22, BMP4, BMPR1B, BSN, C1QTNF5, CABP4, CACNA1F, CACNA2D4, CASP3, CCDC66, CCL13, CCND1, CCR2, CDKN1B, CDKN2A, CEP290, CFAP36, CFH, CHM, CLCN2, CLCN3, CLCN7, CLN3, CLN8,
CNGA3, CNGB1, CNGB3, COL4A1, CP, CPAP, CRB1, CRB2, CROCC, CRX, CTSD, CX3CR1, DAB1, DNAJC5, DSCAM, DSCAML1, E2F1, EGFLAM, ELOVL4, EPAS1, ERC2, ERCC8, FASLG, FAT1, FAT3,
FBXO7, FKRP, FOS, FOXF2, FOXG1, FOXN4, FSCN2, FST, GAS1, GDF11, GJA10, GJD2, GNAT1, GNAT2, GNB3, GNGT1, GNPTAB, GPHN, GRK1, GUCA1A, GUCY1A1, GUCY2D, HES1, HR, HS2ST1,
HS6ST1, IL6, INS, IRX6, ITGA6, L1CAM, LAMA1, LAMB2, LARGE1, LCA5, LDLR, LGR4, LHFPL2, LMO7, LPCAT1, LRAT, LRP5, MAB21L1, MAN2B1, MAP1B, MCOLN1, MERTK, MFRP, MFSD8, MITF,
MPP4, MT-ND6, MYO7A, NAGLU, NDP, NEUROD1, NGFR, NPHP1, NPHP4, NR2E1, NR2E3, NRL, NTRK2, NTRK3, NXNL1, NXNL2, OAT, OPA1, OPA3, OPN1SW, OPN4, OTX2, PANK2, PANX1, PAX2,
PAX6, PDCD1, PDE6A, PDE6B, PDE6C, PDE6G, PDGFB, PEDS1, PEX1, PFDN5, PHACTR4, PKNOX1, PLXNA2, PLXNA4, POMGNT1, POU4F2, PPT1, PROM1, PRPH2, PRSS56, PTF1A, PTPN13, PTPRF, PXDN, RAB23,
RBP1, RBP3, RD3, RDH12, RDH13, RELN, RHO, RLBP1, ROM1, RORB, RP1, RP1L1, RPE65, RPGR, RPGRIP1, RPL24, RRAS2, RS1, SAG, SAXO6, SCRIB, SDHC, SEMA4A, SEMA6A, SERPINF1,
SIRT1, SIX6, SLC1A1, SLC1A3, SLC35F6, SLC4A7, SLC6A6, SLC9A8, SMOC1, SOD1, SOD2, SORT1, STRA6, SV2B, TENM2, TFAP2A, TGFB2, THRB, TLR4, TP53BP2, TRIM2, TSPAN12, TTC8, TUB, TULP1,
TYR, UCHL3, UNC119, USH2A, VAX2, VLDLR, WHRN, ZNF106

Link: http://www.informatics.jax.org/searches/Phat.cgi?id=MP:0006069
